Organism: Rattus norvegicus
Source: Gene Ontology annotations
Aspect: biological process
Further genes annotated only to more specific terms: 665
Evidence codes: IBA biological aspect of ancestor; IEA electronic annotation; IMP mutant phenotype; ISO sequence orthology; ISS sequence or structural similarity

Genes annotated directly (18):
- Nox4 (NADPH oxidase 4): involved in, ISS; ISO
- Fryl (FRY like transcription coactivator): involved in, IEA
- Med1 (mediator complex subunit 1): involved in, ISS; IEA; ISO
- Hmgb1 (high mobility group box 1): involved in, IMP PMID:1885601
- Nfix (nuclear factor I X): acts upstream of or within, ISO | involved in, ISO
- Reln (reelin): acts upstream of or within, ISO | involved in, ISS
- Shroom1 (shroom family member 1): involved in, IBA; IEA; ISO
- Tgfb2 (transforming growth factor, beta 2): involved in, ISS; ISO
- Fat3 (FAT atypical cadherin 3): acts upstream of or within, ISO | involved in, IEA
- Arhgef2 (Rho/Rac guanine nucleotide exchange factor 2): acts upstream of or within, ISO | involved in, ISS; ISO
- Ext1 (exostosin glycosyltransferase 1): acts upstream of or within positive effect, ISO
- Cap1 (cyclase associated actin cytoskeleton regulatory protein 1): acts upstream of or within, ISO | involved in, IBA
- Lst1 (leukocyte specific transcript 1): involved in, IEA
- Ssh1 (slingshot protein phosphatase 1): involved in, IEA; ISO
- Ptpro (protein tyrosine phosphatase, receptor type, O): involved in, IEA; ISO
- Clu (clusterin): involved in, ISS; ISO
- Lratd1 (LRAT domain containing 1): involved in, IEA; ISO
- Fry (FRY microtubule binding protein): involved in, IEA

Genes annotated directly: involved in, IBA (19):
Cdh24 Cdh22 Cdh20 Cdh12 Cdh13 Cdh18 Cdh7 Cdh1 Cdh15 Cdh6 Nckap1 Cyfip2 Cdh17 Cdh2 Cdh11 Cap2 Cdh9 Cdh8 Cdh10

Genes annotated directly: acts upstream of or within, ISO (89):
- Dcaf17 (DDB1 and CUL4 associated factor 17)
- Ss18 (SS18 subunit of BAF chromatin remodeling complex)
- Cdan1 (codanin 1)
- Smarca4 (SWI/SNF related BAF chromatin remodeling complex subunit ATPase 4)
- Poc1b (POC1 centriolar protein B)
- Upk3a (uroplakin 3A)
- Sart3 (spliceosome associated factor 3, U4/U6 recycling protein)
- Map7 (microtubule-associated protein 7)
- Ect2
- Ctnnb1 (catenin beta 1)
- Csnk1a1 (casein kinase 1, alpha 1)
- P2rx7 (purinergic receptor P2X 7)
- Mapk14 (mitogen activated protein kinase 14)
- Rhoa (ras homolog family member A)
- Klhl10 (kelch-like family member 10)
- Cfap43 (cilia and flagella associated protein 43)
- Vpreb1b
- Cfap70 (cilia and flagella associated protein 70)
- Thoc2 (THO complex subunit 2)
- Epb42 (erythrocyte membrane protein band 4.2)
- Atp2b2 (ATPase plasma membrane Ca2+ transporting 2)
- Ehbp1l1 (EH domain binding protein 1-like 1)
- Stradb (STE20 related adaptor beta)
- Lif (LIF, interleukin 6 family cytokine)
- Mir124-1 (microRNA 124-1)
- Ap3b1 (adaptor related protein complex 3 subunit beta 1)
- Itgb6 (integrin subunit beta 6)
- Gp1ba (glycoprotein Ib platelet subunit alpha)
- Cylc1 (cylicin 1)
- Garin5b (golgi associated RAB2 interactor family member 5B)
- Gnat2 (G protein subunit alpha transducin 2)
- Bcl2 (BCL2, apoptosis regulator)
- Prdm14 (PR/SET domain 14)
- Ttyh1 (tweety family member 1)
- Mir124-3 (microRNA 124-3)
- Garin5a (golgi associated RAB2 interactor 5A)
- Epb41l5 (erythrocyte membrane protein band 4.1 like 5)
- Nrg1 (neuregulin 1)
- Unc93b1 (unc-93B1 regulator of TLR signaling)
- Vps13a (vacuolar protein sorting 13 homolog A)
- Cul3 (cullin 3)
- Ccdc146 (coiled-coil domain containing 146)
- Odad3 (outer dynein arm docking complex subunit 3)
- Sidt2 (SID1 transmembrane family, member 2)
- Cfap44 (cilia and flagella associated protein 44)
- Thoc5 (THO complex subunit 5)
- Dab2 (DAB adaptor protein 2)
- Gje1 (gap junction protein, epsilon 1)
- Lamc3 (laminin subunit gamma 3)
- Gusb (glucuronidase, beta)
- Il7r (interleukin 7 receptor)
- Hgf (hepatocyte growth factor)
- Wnt8a (Wnt family member 8A)
- Armc2 (armadillo repeat containing 2)
- Stk4 (serine/threonine kinase 4)
- Tgfb1 (transforming growth factor, beta 1)
- Dnaaf3 (dynein, axonemal, assembly factor 3)
- Dkk1 (dickkopf WNT signaling pathway inhibitor 1)
- Cert1 (ceramide transporter 1)
- Egfr (epidermal growth factor receptor)
- Gata3 (GATA binding protein 3)
- Idua (alpha-L-iduronidase)
- Sox6 (SRY-box transcription factor 6)
- Mael (maelstrom spermatogenic transposon silencer)
- Ilk (integrin-linked kinase)
- Psmb10 (proteasome 20S subunit beta 10)
- Lipa (lipase A, lysosomal acid type)
- Klf2 (KLF transcription factor 2)
- Lyn (LYN proto-oncogene, Src family tyrosine kinase)
- Asxl1 (ASXL transcriptional regulator 1)
- Add1 (adducin 1)
- Vpreb1a
- Slc39a3 (solute carrier family 39 member 3)
- Igsf3 (immunoglobulin superfamily, member 3)
- Lamb2 (laminin subunit beta 2)
- Fosl2 (FOS like 2, AP-1 transcription factor subunit)
- Garin2 (golgi associated RAB2 interactor family member 2)
- Ephb2 (Eph receptor B2)
- Grxcr1 (glutaredoxin and cysteine rich domain containing 1)
- Yap1 (Yes1 associated transcriptional regulator)
- Fam170a (family with sequence similarity 170, member A)
- Dmrt1 (doublesex and mab-3 related transcription factor 1)
- Wdr19 (WD repeat domain 19)
- Hps1 (HPS1, biogenesis of lysosomal organelles complex 3 subunit 1)
- Tfcp2l1 (transcription factor CP2-like 1)
- Col6a1 (collagen type VI alpha 1 chain)
- Mir124-2 (microRNA 124-2)
- Garin3 (golgi associated RAB2 interactor family member 3)
- Bcl6 (BCL6, transcription repressor)

Genes annotated directly: involved in, ISO (11):
- Wnt3 (Wnt family member 3)
- Vdr (vitamin D receptor)
- Adam8 (ADAM metallopeptidase domain 8)
- Myh9 (myosin, heavy chain 9)
- Itpr1 (inositol 1,4,5-trisphosphate receptor, type 1)
- Cntnap2 (contactin associated protein 2)
- Msx1 (msh homeobox 1)
- Grem1 (gremlin 1, DAN family BMP antagonist)
- Plec (plectin)
- Ahr (aryl hydrocarbon receptor)
- Nfia (nuclear factor I/A)

Shown not to apply (2):
- Shroom4 (shroom family member 4): involved in, ISO
- Shroom2 (shroom family member 2): involved in, ISO

GO term: cell morphogenesis
The developmental process in which the size or shape of a cell is generated and organized.
Identifier: GO:0000902
Synonyms: cellular morphogenesis
Parent terms: is a anatomical structure morphogenesis
Child terms with annotated genes: inner cell mass cellular morphogenesis (3); trophectodermal cellular morphogenesis (3); epithelial cell morphogenesis (51); unidimensional cell growth (4); formation of radial glial scaffolds (5); platelet morphogenesis (25); cell morphogenesis involved in neuron differentiation (497); cell projection morphogenesis (555); establishment of bipolar cell polarity involved in cell morphogenesis (2); lens fiber cell morphogenesis (8); chondrocyte morphogenesis (1); endothelial to hematopoietic transition (1)
